# vulD

Organism: Caenorhabditis elegans
Source: WormBase anatomy annotations

adult vulval toroid cell, D, formed by fusion of precursors of lineage names P5.ppp and P7.paa.

Genes expressed here (88):
- aff-1 (Cell fusion protein aff-1): WBPaper00029363
- alx-1 (Apoptosis-linked gene 2-interacting protein X 1): WBPaper00026869
- baz-2 (Bromodomain adjacent to zinc finger domain protein 2): WBPaper00003499; WBPaper00003997
- best-13 (Bestrophin homolog 13): WBPaper00046933
- btbd-10 (BTB domain-containing protein): uncertain, WBPaper00005281
- cdf-1 (Cation diffusion facilitator family protein 1;Zinc transporter 1): WBPaper00005255
- cdh-3 (Cadherin-3): WBPaper00002636; WBPaper00005842; WBPaper00013312; 2 more | enriched, WBPaper00065841
- cdt-1 (CDT1 Geminin-binding domain-containing protein): WBPaper00045383
- cht-3 (Chitinase-like protein C25A8.4): WBPaper00005281
- clh-1 (CBS domain-containing protein): WBPaper00004423
- cog-1 (Homeobox domain-containing protein): WBPaper00005610 | enriched, WBPaper00065841
- csk-1 (Serine-threonine/tyrosine-protein kinase catalytic domain-containing protein;Tyrosine-protein kinase csk-1): WBPaper00005681
- dab-1 (PID domain-containing protein): WBPaper00006219
- daf-12 (Nuclear hormone receptor HR3;Nuclear hormone receptor family member daf-12): WBPaper00004181
- daf-3 (Smad protein daf-3): uncertain, WBPaper00002915
- dhs-31 (C-factor): WBPaper00013312; WBPaper00032452
- dpy-31 (Zinc metalloproteinase dpy-31): WBPaper00024637 | enriched, WBPaper00065841
- dre-1 (F-box domain-containing protein;F-box protein dre-1): WBPaper00029151
- egl-17 (uncharacterized protein): WBPaper00005841; WBPaper00005842; WBPaper00013312; 1 more | enriched, WBPaper00065841
- egl-18 (Putative transcription factor egl-18): WBPaper00005609; WBPaper00006429
- egl-26 (Egg-laying defective protein 26): WBPaper00025135; WBPaper00032452
- egl-38 (Paired box protein 5 homolog): WBPaper00041419; WBPaper00046933
- eor-1 (C2H2-type domain-containing protein;Zinc finger protein): WBPaper00005344
- eor-2 (EOR-2): WBPaper00005344
- evl-20 (ADP-ribosylation factor-like protein 2): WBPaper00005256
- flp-10 (FMRF-Like Peptide): WBPaper00024197
- fos-1 (Transcription factor fos-1): WBPaper00043890
- gpb-1 (Guanine nucleotide-binding protein subunit beta-1;WD_REPEATS_REGION domain-containing protein): WBPaper00002525
- grd-5 (Ground-like domain-containing protein): WBPaper00028754
- grl-15 (Ground-like domain-containing protein): WBPaper00028754
- gsa-1 (Guanine nucleotide-binding protein G(s) subunit alpha): uncertain, WBPaper00002864
- hda-1 (Histone deacetylase 1): WBPaper00043890
- ins-4 (putative insulin-like peptide beta-type 1): WBPaper00004623
- ins-7 (Insulin-like peptide 7;putative insulin-like peptide beta-type 4): WBPaper00004623
- itr-1 (Inositol 1,4,5-trisphosphate receptor itr-1): WBPaper00003693
- let-413 (PDZ domain-containing protein;Protein Scribble homolog let-413): WBPaper00004214
- let-60 (Ras protein let-60): WBPaper00003049
- lin-11 (Protein lin-11): WBPaper00004906; WBPaper00005954; WBPaper00032452
- lin-12 (lin-12/Notch intracellular domain): WBPaper00002277 | enriched, WBPaper00065841
- lin-25 (Protein lin-25): WBPaper00003330
- lin-29 (C2H2-type domain-containing protein;Zinc finger transcription factor lin-29): uncertain, WBPaper00002521
- lin-36 (Protein lin-36): WBPaper00003632
- lpr-3 (Lipocalin domain-containing protein): WBPaper00060377 | enriched, WBPaper00065841
- mab-20 (Semaphorin-2A): WBPaper00003939
- magu-4 (PDZ domain-containing protein): WBPaper00002318
- mig-2 (Ras-related C3 botulinum toxin substrate 1;Signal recognition particle protein): WBPaper00002878
- mrp-1 (ABC-type glutathione-S-conjugate transporter): WBPaper00002619; WBPaper00026626
- mup-4 (Transmembrane matrix receptor MUP-4): WBPaper00060366
- nas-37 (Zinc metalloproteinase nas-37): WBPaper00024579
- nck-1 (NCK (Non-Catalytic region of tyrosine Kinase) adaptor protein family): WBPaper00038275
- nhr-67 (Nuclear hormone receptor family member nhr-67): WBPaper00029327
- nid-1 (Nidogen): WBPaper00004414
- noah-1 (uncharacterized protein): WBPaper00060377
- par-3 (PDZ domain-containing protein;Partitioning defective protein 3): WBPaper00024262
- pat-3 (Integrin beta pat-3): WBPaper00038447
- pax-2 (Paired box protein 2 homolog): WBPaper00029327
- pdfr-1 (Calcitonin receptor-like protein 1): WBPaper00041096
- pepm-1 (Aminopeptidase N-like N-terminal domain-containing protein): WBPaper00013312; WBPaper00032452; WBPaper00046933
- plx-1 (Sema domain-containing protein): WBPaper00005257; WBPaper00025151; WBPaper00025240
- pop-1 (Protein pop-1): WBPaper00002998
- pry-1 (Axin-like protein pry-1): uncertain, WBPaper00005278
- ptc-3 (Protein patched homolog 3): uncertain, WBPaper00037993
- rcan-1 (Calcipressin-like protein): WBPaper00005829
- rfl-1 (NEDD8-activating enzyme E1 catalytic subunit): WBPaper00033469
- sax-7 (Fibronectin type-III domain-containing protein;Neuroglian)
- sca-1 (Calcium-transporting ATPase): WBPaper00004551
- sel-2 (Putative neurobeachin homolog): WBPaper00028987 | uncertain, WBPaper00005281
- sel-8 (Protein lag-3): uncertain, WBPaper00004207
- ser-4 (G-protein coupled receptors family 1 profile domain-containing protein): WBPaper00054725
- sma-1 (Spectrin beta chain): WBPaper00065564 | enriched, WBPaper00065841
- smp-1 (Sema domain-containing protein;Semaphorin-1A): WBPaper00025240
- spc-1 (Spectrin alpha chain): WBPaper00065564
- sqv-1 (UDP-glucuronate decarboxylase): WBPaper00005540
- sqv-4 (UDP-glucose 6-dehydrogenase): WBPaper00005541
- sqv-7 (UDP-sugar transporter sqv-7): WBPaper00005540
- src-1 (Tyrosine protein-kinase src-1): WBPaper00005681
- sur-2 (Mediator of RNA polymerase II transcription subunit 23): WBPaper00002286
- ubq-2 (Ubiquitin): uncertain, WBPaper00002284
- unc-32 (V-type proton ATPase 116 kDa subunit a 1): WBPaper00002318
- unc-53 (Adapter protein unc-53;Calponin-homology (CH) domain-containing protein): WBPaper00032452
- unc-70 (Spectrin beta chain): WBPaper00065564
- unc-73 (CRAL-TRIO domain-containing protein;DH domain-containing protein;Rho guanine nucleotide exchange factor 26;Triple functional domain protein): WBPaper00003027
- vab-10 (Calponin-homology (CH) domain-containing protein;GAR domain-containing protein;Microtubule-actin cross-linking factor 1;Nesprin-1;Spectrin beta chain): WBPaper00065564
- vab-19 (ANK_REP_REGION domain-containing protein): WBPaper00038447
- vab-23 (C4H2-type domain-containing protein): WBPaper00040292 | enriched, WBPaper00065841
- vang-1 (Vang-like protein): WBPaper00032129
- W05B10.4 (Ras-associating domain-containing protein): WBPaper00005281
- zmp-1 (Matrix metalloproteinase-A): WBPaper00013312

Genes expressed here: enriched, WBPaper00065841 (389):
aagr-4 abce-1 abch-1 abcx-1 abu-12 abu-13 acn-1 acs-3 afd-1 agmo-1 anr-37 atf-2 atf-8 B0284.5 B0393.5 B0403.5 bed-3 best-15 blmp-1 bop-1 btbz-2 bus-10 bus-24 byn-1 C01B10.11
C04G2.10 C04G2.14 C05D9.4 C06B8.7 C06E7.4 C06G1.1 C07E3.10 C08G9.2 C10A4.9 C11H1.5 C11H1.9 C14A4.7 C15F1.2 C16B8.2 C17E4.11 C18D11.1 C24H12.4 C26B9.3 C29F9.6 C30G12.4 C34C12.6 C35A11.2 C36A4.14 C36B7.4 C36B7.5
C37C3.17 C39B5.2 C49G7.14 C49H3.16 C50B6.9 C52G5.2 C53H9.2 cdl-1 ceh-30 ceh-43 cest-17 che-14 ckb-3 cki-1 col-105 col-109 col-111 col-113 col-14 col-154 col-173 col-174 col-177 col-186 col-33
col-34 col-48 col-61 col-68 col-69 col-89 col-97 cpg-22 cpg-23 cpn-2 cuti-1 cutl-17 cutl-20 cutl-21 cutl-24 cutl-28 cutl-29 cutl-4 cutl-8 cutl-9 daf-6 dao-5 dbd-14 dbd-15 dbd-5
dbd-7 dbd-8 dbd-9 dex-1 dgn-1 dhs-16 dhs-5 dkc-1 dohh-1 dpy-13 drr-2 duxl-1 dyf-4 eat-20 eef-1A.1 eef-2 efl-3 egl-43 eif-6 elf-1 eri-7 exc-6 F01D5.6 F07E5.5 F10D11.6
F13B6.1 F14B8.5 F14B8.6 F14F7.5 F14F7.7 F15D4.5 F18E9.4 F19B10.10 F19G12.10 F19G12.9 F23C8.7 F26E4.7 F32D8.7 F33A8.7 F33D4.6 F35D2.3 F36H1.11 F39D8.3 F43C1.5 F43G6.4 F44E2.4 F46G11.2 F49E2.2 F53C3.8 F53F4.11
F54D1.6 F56B3.2 F56C9.8 F56D3.1 F57F5.3 F57G12.2 F58B3.4 F58D5.2 F58E6.13 F59B2.8 F59F5.7 fbxa-11 fbxa-115 fbxb-101 fbxc-39 fbxc-40 fbxc-6 fib-1 fkb-4 fshr-1 gad-2 garr-1 gei-14 gfm-1 gip-2
gldi-1 gly-6 gpa-17 gpn-1 grd-12 grd-16 grdn-1 grh-1 grl-12 grl-18 grwd-1 gtnt-1 H03E18.1 H06I04.3 H09G03.1 H10E21.4 H16D19.5 ham-1 herd-1 hhat-1 hil-7 hlh-2 hpo-36 idpp-5 igcm-1
igcm-3 ipla-5 irk-2 jud-4 K02E10.6 K02E7.5 K02E7.6 K02G10.15 K03H9.3 K06B9.6 K07A1.13 K08C7.4 K09E9.7 K12G11.6 kars-1 klp-19 lars-1 lelo-4 let-4 let-653 lgc-21 lgc-27 lin-26 lin-42 linc-19
lipl-6 lips-3 lips-7 lips-9 lon-8 lpd-6 lpd-7 lpr-1 lpr-4 lpr-5 lpr-6 ltd-1 M03E7.2 M03F4.6 mab-7 mam-5 mam-8 mars-1 mboa-1 mcm-6 mlc-7 mlt-8 mlt-9 mltn-13 mnm-2
moc-5 mom-2 mua-3 mut-14 nap-1 nas-13 nas-7 ngp-1 nhr-25 nmgp-1 noah-2 nog-1 nol-53 nol-56 nol-58 npp-3 nst-1 nsy-4 nucl-1 oac-46 pals-26 paqr-3 pgp-5 phlp-2 pno-1
ppm-1.G pqn-35 prg-1 prmt-1 ptr-1 ptr-10 ptr-15 ptr-16 ptr-17 ptr-18 ptr-2 ptr-4 puf-12 pugs-4 qua-1 R02E4.3 R03H10.2 R03H10.6 R05G9R.1 R07E5.4 R08A2.5 R102.11 R10E11.9 R11H6.4 ram-5
rbd-1 rig-4 rpl-11.2 rpl-15 rpl-17 rpl-18A rpl-23A.2 rpl-28 rpl-4 rpl-5 rpl-6 rpl-7A rps-2 rps-6 rps-7 rrp-1 rrsr-1 sem-2 set-10 set-19 set-20 spd-5 spi-1 spp-13 sptf-2
sqd-1 sqt-3 sru-27 ssb-1 sth-1 sto-1 suro-1 T02G6.10 T06D8.10 T06E6.1 T06G6.4 T09B4.8 T12G3.4 T13C2.2 T16G1.2 T17H7.7 T19A5.3 T19B10.2 T25G12.11 tag-151 tba-4 ten-1 trm-1 tsp-17 txdc-12.1
ugt-31 utp-20 vab-2 vig-1 W02F12.8 W04A8.4 W04C9.4 W06A11.1 W09G12.10 wrt-6 Y105C5A.14 Y105E8A.13 Y17D7C.6 Y18H1A.9 Y23H5A.8 Y32G9B.1 Y36E3A.2 Y38H6A.5 Y38H6C.16 Y43B11AR.3 Y45F10D.14 Y46G5A.29 Y46G5A.7 Y48A6B.3 Y48G1BM.6
Y48G8AL.12 Y48G8AL.16 Y53F4B.27 Y54F10AM.6 Y64G10A.7 Y71G12B.25 Y79H2A.2 ZC204.14 ZC513.2 ZK154.1 ZK662.6 ZK84.1 ZK899.2 zmp-2

Identifier: WBbt:0006766
Parent terms: is a vulval cell; is a syncytium
